Organism: Rattus norvegicus
Source: Gene Ontology annotations
Aspect: molecular function
Evidence codes: IEA electronic annotation; ISO sequence orthology; ISS sequence or structural similarity

Genes annotated directly (1):
- Srr (serine racemase): enables, IEA; ISS; ISO

GO term: D-serine ammonia-lyase activity
Catalysis of the reaction: D-serine = pyruvate + NH4+.
Identifier: GO:0008721
Parent terms: is a ammonia-lyase activity
